GO term: membrane protein intracellular domain proteolysis
Species: Drosophila melanogaster
Database: Gene Ontology annotations
Description: The proteolytic cleavage of a transmembrane protein leading to the release of an intracellular domain.
Identifier: GO:0031293
Parent terms: is a membrane protein proteolysis
Child terms with annotated genes: Notch receptor processing, ligand-dependent (4)
Aspect: biological process
Evidence codes: IBA biological aspect of ancestor; IDA direct assay

Genes annotated directly (5):
- S2P (site-2 protease): involved in, IBA
- Nct (Nicastrin): involved in, IDA PMID:12660785
- Psn (Presenilin): involved in, IDA PMID:12660785
- aph-1 (anterior pharynx defective 1): involved in, IDA PMID:12660785
- pen-2 (presenilin enhancer): involved in, IDA PMID:12660785

Complexes and other annotated entities (1):
- Gamma-secretase complex: involved in, IDA PMID:12660785
